Phenotype: Drug allergy
Species: Homo sapiens
Database: Human Phenotype Ontology gene annotations
Description: Hypersensitivity in form of an adverse immune reaction against drugs.
Identifier: HP:0410323
Synonyms: Allergy to drugs; IgE-mediated drug allergy; Immunoglobulin E-mediated drug allergy
Parent terms: is a Allergy

Genes with this phenotype in their diseases (5):
- DOCK8 (dedicator of cytokinesis 8): combined immunodeficiency due to DOCK8 deficiency (OMIM:243700, 9/97)
- IPO8 (importin 8): VISS syndrome (OMIM:619472, 1/12)
- PGM3 (phosphoglucomutase 3): immunodeficiency 23 (OMIM:615816, 3/8)
- SPINK5 (serine peptidase inhibitor Kazal type 5): Netherton syndrome (OMIM:256500, 1/1)
- TRAF3 (TNF receptor associated factor 3): immunodeficiency 132B (OMIM:621096, 1/1)
